Organism: Homo sapiens
Source: miEAA, miRPathDB GO Biological process mature

microRNAs (24):
hsa-miR-17-5p, hsa-miR-9-5p, hsa-miR-429, hsa-miR-200b-3p, hsa-miR-10b-5p, hsa-miR-34a-5p, hsa-miR-423-3p, hsa-miR-181b-5p, hsa-miR-495-3p, hsa-miR-106a-5p, hsa-miR-125a-5p, hsa-miR-18a-5p, hsa-miR-203a-3p, hsa-miR-182-5p, hsa-miR-222-3p, hsa-miR-193b-3p, hsa-miR-126-3p, hsa-let-7c-5p, hsa-miR-19b-3p, hsa-miR-155-5p, hsa-miR-19a-3p, hsa-miR-206, hsa-miR-205-5p, hsa-miR-200c-3p

microRNA set: cellular response to nerve growth factor stimulus
